Organism: Mus musculus (genes given as human orthologs)
Source: Harmonizome dataset WikiPathways Pathways 2014
Set type: pathway

Genes (97):
AKT1, AR, BAD, BMX, BTK, CASP3, CASP9, CD40, CDK5, CDK5R1, CDK9, CEBPB, CREBBP, DAXX, EIF2A, EIF4E, EIF4EBP1, EP300, ERBB2, ERBB3, FES, FGR, FOS, FOXO1, FOXO3,
FOXO4, FYN, GAB1, GAB2, GRB2, GSK3B, HCK, HDAC1, HNF1A, HRAS, HSP90AA1, HSPB1, IL6, IL6R, IL6ST, INPP5D, INPPL1, JAK1, JAK2, JUN, LYN, MAP2K1, MAP2K2, MAP2K4, MAP2K6,
MAP3K4, MAPK1, MAPK14, MAPK3, MAPK8, MAPKAPK2, MAPT, NCOA1, NFKB1, NLK, PIK3R1, PIK3R2, PLCG1, PPP2CA, PPP2CB, PPP2R1A, PPP2R1B, PPP2R2A, PPP2R2B, PPP2R2C, PPP2R3A, PPP2R5A, PPP2R5B, PPP2R5D, PPP2R5E,
PRKCD, PTK2, PTK2B, PTPA, PTPN11, PXN, RAC1, RAF1, RB1, RPS6KA2, RPS6KB1, SGK1, SHC1, SOCS3, SOS1, STAT1, STAT3, STAT5A, STAT5B, TEC, TYK2, VAV1

Gene list: IL-6 signaling Pathway(Mus musculus)
Link: http://www.wikipathways.org/instance/WP387_r72091
